myelination
Homo sapiens, Harmonizome dataset GO Biological Process Annotations 2015

The process in which myelin sheaths are formed and maintained around neurons. Oligodendrocytes in the brain and spinal cord and Schwann cells in the peripheral nervous system wrap axons with compact layers of their plasma membrane. Adjacent myelin segments are separated by a non-myelinated stretch of axon called a node of Ranvier. (Gene Ontology, GO_0042552)

Link: http://amigo.geneontology.org/amigo/term/GO:0042552
Set type: biological process

Genes (60):
- ACSBG1 (acyl-CoA synthetase bubblegum family member 1)
- ADAM22 (ADAM metallopeptidase domain 22)
- AFG3L2 (AFG3 like matrix AAA peptidase subunit 2)
- AMIGO1 (adhesion molecule with Ig like domain 1)
- ARHGEF10 (Rho guanine nucleotide exchange factor 10)
- ASPA (aspartoacylase)
- ATRN (attractin)
- CNTN2 (contactin 2)
- DAG1 (dystroglycan 1)
- DHH (desert hedgehog signaling molecule)
- EGR2 (early growth response 2)
- EIF2B2 (eukaryotic translation initiation factor 2B subunit beta)
- EIF2B4 (eukaryotic translation initiation factor 2B subunit delta)
- EIF2B5 (eukaryotic translation initiation factor 2B subunit epsilon)
- ERBB2 (erb-b2 receptor tyrosine kinase 2)
- FGFR3 (fibroblast growth factor receptor 3)
- GAL3ST1 (galactose-3-O-sulfotransferase 1)
- GJC3 (gap junction protein gamma 3)
- HES5 (hes family bHLH transcription factor 5)
- HEXB (hexosaminidase subunit beta)
- ID4 (inhibitor of DNA binding 4)
- ILK (integrin linked kinase)
- JAM3 (junctional adhesion molecule 3)
- KCNJ10 (potassium inwardly rectifying channel subfamily J member 10)
- KEL (Kell metallo-endopeptidase (Kell blood group))
- KLK6 (kallikrein related peptidase 6)
- LAMA2 (laminin subunit alpha 2)
- LGI4 (leucine rich repeat LGI family member 4)
- LPAR1 (lysophosphatidic acid receptor 1)
- MAL (mal, T cell differentiation protein (MAL blood group))
- MBP (myelin basic protein)
- MPDZ (multiple PDZ domain crumbs cell polarity complex component)
- MYO5A (myosin VA)
- MYOC (myocilin)
- MYRF (myelin regulatory factor)
- NAB1 (NGFI-A binding protein 1)
- NAB2 (NGFI-A binding protein 2)
- NF1 (neurofibromin 1)
- NFASC (neurofascin)
- NKX6-2 (NK6 homeobox 2)
- NTF3 (neurotrophin 3)
- OLIG2 (oligodendrocyte transcription factor 2)
- PARD3 (par-3 family cell polarity regulator)
- PLLP (plasmolipin)
- PLP1 (proteolipid protein 1)
- POU3F1 (POU class 3 homeobox 1)
- POU3F2 (POU class 3 homeobox 2)
- QKI (QKI, KH domain containing RNA binding)
- SBF2 (SET binding factor 2)
- SCN2A (sodium voltage-gated channel alpha subunit 2)
- SCN8A (sodium voltage-gated channel alpha subunit 8)
- SERINC5 (serine incorporator 5)
- SIRT2 (sirtuin 2)
- SKI (SKI proto-oncogene)
- TGFB1 (transforming growth factor beta 1)
- TNFRSF21 (TNF receptor superfamily member 21)
- TSC1 (TSC complex subunit 1)
- TSPAN2 (tetraspanin 2)
- XK (X-linked Kx blood group antigen, Kell and VPS13A binding protein)
- ZNF24 (zinc finger protein 24)
